Organism: Rattus norvegicus
Source: Rat Genome Database disease ontology annotations
Evidence codes: IDA direct assay; IMP mutant phenotype

Genes annotated directly (2):
- Gch1 (GTP cyclohydrolase 1): treatment, IDA PMID:8602831
- Htr2a (5-hydroxytryptamine receptor 2A): treatment, IMP PMID:19318092

Disease: endotoxin shock
When endotoxemia, a condition characterized by the presence of endotoxins (bacterial lipopolysacharrides) in the blood is accompanied by hypotension despite adequate fluid infusion, it is called endotoxin shock. On lysis of, or secretion by gram-negative bacteria, bacterial lipopolysacharride (LPS) enters the systemic circulation and initiates a pathophysiologic cascade of pro-inflammatory mediators.
Identifier: DOID:9007601
Synonyms: endotoxic shock
Parent terms: is a Endotoxemia
